multiple congenital anomalies/dysmorphic syndrome-intellectual disability
Homo sapiens, GenCC gene-disease validity submissions

Identifier: MONDO:0015159

Genes (3):
- FAT4 (FAT atypical cadherin 4): strong (autosomal recessive, Ambry Genetics)
- PAN2 (poly(A) specific ribonuclease subunit PAN2): definitive (autosomal recessive, King Faisal Specialist Hospital and Research Center) PMID:29620724 PMID:35304602
- PRRX1 (paired related homeobox 1): limited (autosomal recessive, Ambry Genetics)
